Organism: Homo sapiens
Source: miEAA, miRTarBase mature

microRNAs (2):
- hsa-miR-155-5p
- hsa-miR-335-5p

microRNA set: KRCC1
